Ehlers-Danlos syndrome classic-like 2
Xenopus tropicalis, Alliance of Genome Resources disease annotations

An Ehlers-Danlos syndrome that has material basis in homozygous or compound heterozygous mutation in the AEBP1 gene on chromosome 7p13 and that is characterized by severe joint and skin laxity, osteoporosis involving the hips and spine, osteoarthritis, soft redundant skin that can be acrogeria-like, delayed wound healing with abnormal atrophic scarring, and shoulder, hip, knee, and ankle dislocations.

Identifier: DOID:0080732
Synonyms: AEBP1-related condition; AEBP1-related disorders; EDSCLL2
Parent terms: is a autosomal recessive disease; is a Ehlers-Danlos syndrome
Evidence codes: IEA electronic annotation

Associated genes (1):
- aebp1 (AE binding protein 1): implicated via orthology, IEA based on AEBP1 (Hsa)
